Organism: Homo sapiens
Source: Harmonizome dataset HMDB Metabolites of Enzymes
Set type: metabolite
Association: protein-metabolite associations by manual literature curation
Measurement: association by literature curation

Genes (34):
APOA1, APOA4, APOA5, APOB, APOC3, APOE, CD36, CEL, CES1, CETP, CPT1A, CPT1B, CPT2, DGAT1, DGAT2, LIPA, LIPC, LIPE, LIPF, LIPG, LPL, MGLL, MOGAT1, MOGAT2, MOGAT3,
MTTP, P4HB, PLB1, PNLIP, PNLIPRP1, PNLIPRP2, PNPLA3, PNPLA4, SLC27A1

Set: TG(18:2(9Z,12Z)/24:0/18:3(6Z,9Z,12Z))
Link: http://www.hmdb.ca/metabolites/HMDB52487
